Set: Fetal Development-L2-Cerebellum-SLC24A4 PEX5L Positive Cells
Species: Homo sapiens
Database: Enrichr library Azimuth 2023
Set type: marker genes of a cell type
Resource: https://azimuth.hubmapconsortium.org/

Genes (9):
- CSMD3 (CUB and Sushi multiple domains 3)
- FSTL5 (follistatin like 5)
- GRM3 (glutamate metabotropic receptor 3)
- GRM7 (glutamate metabotropic receptor 7)
- LRRTM4 (leucine rich repeat transmembrane neuronal 4)
- LUZP2 (leucine zipper protein 2)
- NRXN3 (neurexin 3)
- PEX5L (peroxisomal biogenesis factor 5 like)
- SLC24A4 (solute carrier family 24 member 4)
